GO term: glucosamine-6-phosphate deaminase activity
Species: Rattus norvegicus
Database: Gene Ontology annotations
Description: Catalysis of the reaction: D-glucosamine 6-phosphate + H2O = beta-D-fructose 6-phosphate + NH4.
Identifier: GO:0004342
Parent terms: is a deaminase activity
Aspect: molecular function
Evidence codes: IBA biological aspect of ancestor; IEA electronic annotation; ISO sequence orthology

Genes annotated directly (2):
- Gnpda2 (glucosamine-6-phosphate deaminase 2): enables, IEA; IBA; ISO
- Gnpda1 (glucosamine-6-phosphate deaminase 1): enables, IEA; ISO
